Organism: Homo sapiens
Source: Human Phenotype Ontology gene annotations

Genes with this phenotype in their diseases (3):
- BSND (barttin CLCNK type accessory subunit beta): Bartter disease type 4A (OMIM:602522)
- CLCNKA (chloride voltage-gated channel Ka): Bartter disease type 4B (OMIM:613090)
- CLCNKB (chloride voltage-gated channel Kb): Bartter disease type 4B (OMIM:613090)

Phenotype: Hypokalemic hypochloremic metabolic alkalosis
Identifier: HP:0004909
Parent terms: is a Hypokalemic metabolic alkalosis; is a Hypochloremic metabolic alkalosis
